nuclear receptor-mediated bile acid signaling pathway
Rattus norvegicus, Gene Ontology annotations

A nuclear receptor-mediated signaling pathway initiated by a bile acid binding to an intracellular receptor of the nuclear receptor protein family, and ending with regulation of a downstream cellular process, e.g. transcription.

Identifier: GO:0038185
Synonyms: farnesoid X receptor signaling pathway; FXR signaling pathway; intracellular bile acid receptor signaling pathway
Parent terms: is a bile acid signaling pathway; is a nuclear receptor-mediated signaling pathway
Aspect: biological process
Evidence codes: IDA direct assay; IEA electronic annotation; ISO sequence orthology

Genes annotated directly (3):
- Nr1h4 (nuclear receptor subfamily 1, group H, member 4): involved in, IDA PMID:10334992; IEA; ISO
- Arv1 (ARV1 fatty acid homeostasis modulator): acts upstream of or within, ISO
- Vdr (vitamin D receptor): involved in, ISO
